Organism: Mus musculus
Source: Enrichr library KOMP2 Mouse Phenotypes 2022
Set type: genes associated with a phenotype
Resource: https://www.mousephenotype.org/

Genes (9):
- Arpc1b (actin related protein 2/3 complex, subunit 1B)
- Bach2 (BTB and CNC homology, basic leucine zipper transcription factor 2)
- Cog6 (component of oligomeric golgi complex 6)
- Cttnbp2 (cortactin binding protein 2)
- Dph6 (diphthamine biosynthesis 6)
- Gmds (GDP-mannose 4, 6-dehydratase)
- Hbs1l (Hbs1-like (S. cerevisiae))
- Pclaf (PCNA clamp associated factor)
- Pepd (peptidase D)

Gene set: Increased Memory CD4-positive, CD25-positive, Alpha-Beta Regulatory T Cell Number (MP:0013430)
